Set: red nucleus, parvicellular part
Species: Mus musculus
Database: Enrichr library Allen Brain Atlas
Set type: genes expressed above or below the brain average in a brain structure
Resource: http://www.brain-map.org/

Up-regulated or higher (301):
Grp, A1bg, Abra, Acadl, Acmsd, Adamts10, Adgrv1, Agpat4, Agtr2, Aldoc, Alk, Ankrd34b, Ankrd60, Antxr1, Anxa9, Ap3s2, Apba1, Asb14, Asnsd1, Atpsckmt, B3gat3, Batf, Batf3, Bbs4, Bcas1,
Bend3, Birc3, Bnip2, C17ORF53, C17ORF98, C1ql2, C2ORF72, C8ORF76, Capza1, Casp9, Casr, Ccdc89, Ccnj, Cct3, Cd3g, Cd69, Cda, Cdhr2, Cdr2l, Cfb, Cgref1, Chaf1a, Chaf1b, Chchd5, Chrna1,
Chrna5, Chrnb3, Clgn, Clptm1l, Cmbl, Cmklr1, Cntnap4, Col11a1, Cpxm1, Crebzf, Crybg2, Ctnna1, Ctsk, Ctxn2, Cyp17a1, Cyyr1, Dach2, Dand5, Dapk3, Dbx1, Dck, Ddah1, Ddc, Ddx3x, Ddx47,
Dennd2c, Dlgap5, Dna2, Dnaaf19, Dnpep, Dntt, Drd2, Dusp22, Eif2b3, Elovl2, En1, Entpd3, Entpd5, Ercc6l, Esrrg, Exd1, Exosc10, Exosc4, Eya3, F2r, Fabp5, Fam149a, Fam169a, Fam185a, Fam81b,
Fbxw10, Fcf1, Fcgr2b, Fggy, Fig4, Foxa1, Foxa2, Galntl5, Gask1a, Gast, Gch1, Gem, Ggct, Ghsr, Glrx5, Gpr87, Grhpr, Gtf2a1l, Gucy2c, Gyg1, Hacd1, Helq, Hgd, Hmx3, Hsdl1,
Htr2b, Ifit1, Ifitm3, Igsf10, Il13ra1, Ints3, Invs, Iqcj, Isl2, Itgae, Itgb1, Kank4, Kbtbd3, Kcnd3, Kcnh8, Kcns3, Kctd8, Klhl1, Krt40, Lamtor2, Lix1, Lpcat1, Lrch1, Lsamp, Lsm5,
Lss, Ltbp1, Mapk1ip1l, Mark4, Mboat1, Mcm3, Mettl4, Mex3d, Mif, Minar1, Mrgprd, Mrm3, Mrps27, Ms4a13, Nags, Nanos3, Nap1l4, Neb, Nhlh2, Nhlrc1, Nhs, Nit2, Nlrp12, Nol7, Nop10,
Nr2e3, Nrip2, Nsmaf, Nsrp1, Nsun4, Nt5e, Ntn1, Ntsr1, Oasl2, Oprk1, Or51b6, Or6n1, Orai1, Otoa, P2rx5, P2ry13, Palb2, Panx2, Pars2, Pbx3, pc, Pcdh9, Pcdhb3, Pcdhb4, Pcyox1l,
Pdcd2, Pde8a, Pdilt, Phospho2, Pigl, Pitx2, Pklr, Pla2g4a, Plb1, Plekha8, Poc1b, Postn, Pou4f1, Ppm1n, Ppp3r2, Pptc7, Prpf40b, Prss21, Ptger1, Ptpn7, Qprt, Qtgal, Rab30, Rap2c, Rasl11a,
Rassf6, Rbm11, Rbm6, Rchy1, Ret, Rhag, Rhoq, Rassf4, Rnf222, Rps17, Sack1d, Scx, Sdc2, Selenov, Selp, Serpini2, Sfn, Sgms1, Slc10a4, Slc16a9, Slc18a2, Slc25a41, Slc37a2, Slc38a1, Slc46a2,
Slc6a3, SLCO1B3, Sncg, Snrpd2, Sntb1, Snx9, Spo11, Spsb1, Srpx, Stard10, Stard9, Stk39, Tacr3, Taf5, TAS2R41, Tbc1d4, Teddm1a, Tex13b, Tfpi, Th, Thada, Thumpd2, Timcc, Timm8a1, Tmem186,
Tmem209, Tnn, Tonsl, Tpcn2, Tspan12, Ttf2, Tubb1, Tubgcp3, Twist2, Uap1l1, Ugt1a1, Upf2, Usp18, Usp39, Vamp3, Vav2, Vhl, Vps11, Wwp2, Xrcc3, Yif1a, Ywhaq, Zfp622, ZNF395, ZNF559-ZNF177,
Zup1

Down-regulated or lower (300):
Hoxb4, CXORF65, Rgmb, Rfwd3, Cep57l1, Tac2, Itpripl1, Pnpla1, Terb1, Mzf1, Prkg1, Cldn4, Prkd3, Slc25a45, Hp, Serpina5, Ms4a2, Gna15, Phf21b, Fuz, Dnajb13, Map3k5, Rnase4, Aqp2, Txndc12,
Lrrc23, Adra2a, Asxl3, C15ORF40, Rangrf, Nck1, KIF4A, Nhlrc3, Sema3a, Itgal, Slc4a1ap, Ccdc7a, Sec16b, C4ORF17, Mc2r, Fabp6, Slc41a2, Pnrc2, Jrk, Fgb, Htra4, Cct6b, Foxo1, Glg1, Il21r,
Magt1, Adamts13, Grxcr2, Pabpc4l, Aqp5, Bcdin3d, Dek, Cd38, Lyl1, Mstn, Ap1s2, Jpt2, Fam20a, Il17rd, Fgf5, Stoml3, Stx2, Tmem144, Grin3b, Sec31b, C3ORF30, C1ORF106, Pus3, Pdzrn3, Klhl8,
Srsf11, Htr3a, Marchf9, Or14j1, Hus1b, Pcdhga7, Slc2a9, Lpp, Ska1, Tdo2, Dynlt5, Kcnk15, Vwa3b, Tppp2, Tmem52, Dydc1, Map3k15, C15ORF43, Tlr6, Ezr, Pdlim4, Sycp2, Il23a, Cdx4, Pla1a,
Rptn, Nkd1, Bag4, Klf8, Wdr41, Lhx6, Gck, Slc66a1, Lap3, Fiz1, Or51a7, Spata21, C17ORF104, Ttc24, Grap, Atp4b, Mgat4a, Crym, Baz1a, Hycc1, Slc12a4, Ttc9b, Hspb1, Slc44a4, Slc39a2,
Tm4sf4, Tent5d, Bcl2l10, Pds5b, Myl2, C1ORF112, Itprip, Drc5, Tsga13, Prr16, Nrk, Hoxd4, Pkp3, Zfp422, Ctsw, Ly96, Atp2c2, Nlrc3, Rspo2, Fyco1, Evx2, Arl13b, Trim40, Arl5b, Itga1,
C5ORF28, Septin6, Plek, Serinc4, Gimap6, Serpine1, Bcl2l11, Zbtb11, Zbtb8a, Krt34, Atp23, Med6, Wbp11, Kcns2, Col4a6, Ciao3, Akap14, Sycp1, Nudt22, Adgrd1, Hc, OR4C45, Pou4f2, Megf10, Ndp,
Gab3, Nid2, C2ORF81, Habp2, Qtrt2, Tsnaxip1, Jazf1, Ccl22, Cacna1s, Slc6a2, Foxs1, Zmynd10, Slc10a5, Tomm40, Hdac10, Tagln2, Pfkfb1, Mrpl41, Slc9a3, Ror1, Eif4ebp1, Afp, Kif11, Rlbp1, Npr1,
Alox12, Krt7, KRTAP13-2, Cenpt, Glb1l2, Kmo, Nemp2, Gpn3, Arl14, Psmd8, Erp27, Fmn1, Gdnf, Mdk, Zbtb12, Tec, Hoxb3, Lipc, Slc6a14, C1ORF53, Plpp4, Foxr1, Vsx1, Wnk4, Foxr2,
Cd84, Inpp5d, Stk26, Chst9, Usp46, ZNF184, Krt39, Shbg, Sult1b1, Sox30, C19ORF67, Sephs2, Htr5a, G6pc2, Dusp23, Yrdc, Lrrc36, Dtx2, Crabp1, Cchcr1, Trim42, Trpm8, Zranb3, Nkain3, Crygc,
Fbxo6, Trpm1, Prokr2, Map3k14, Polq, Krt4, Ocm, C17ORF50, Glmn, Pcif1, Hrh1, Krt25, Foxi3, Mier2, Gdf3, Crisp2, Rilp, Iqcg, Ramp3, Nr2e1, Pla2g2d, Ogg1, Trh, Pf4, Yipf7,
Ms4a1, Rbpms, Krtap15-1, Rfc5, Islr2, C1ORF162, Nr3c1, Als2cl, Angel1, Hoxc13, Dbf4, C10ORF128, Plec, Slco4c1, Lcmt2, Il6, Atp6v1g3, Csf3, Ifit1bl2, Aste1, Unc5c, Ccr10, Ddx3y, Pth, Lta
